tRNA stabilization
Danio rerio, Gene Ontology annotations

Prevention of degradation of tRNA molecules.

Identifier: GO:0036416
Parent terms: is a regulation of tRNA stability; is a RNA stabilization; is a negative regulation of tRNA catabolic process
Aspect: biological process
Evidence codes: IMP mutant phenotype

Genes annotated directly (1):
- gtpbp3 (GTP binding protein 3, mitochondrial): acts upstream of or within, IMP (occurs in mitochondrion) PMID:30916346
